Gene list: RAB7A
Species: Homo sapiens
Database: Harmonizome dataset NURSA Protein-Protein Interactions
Description: RAB7A, member RAS oncogene family. RAB family members are small, RAS-related GTP-binding proteins that are important regulators of vesicular transport. Each RAB protein targets multiple proteins that act in exocytic / endocytic pathways. This gene encodes a RAB family member that regulates vesicle traffic in the late endosomes and also from late endosomes to lysosomes. This encoded protein is also involved in the cellular vacuolation of the VacA cytotoxin of Helicobacter pylori. Mutations at highly conserved amino acid residues in this gene have caused some forms of Charcot-Marie-Tooth (CMT) type 2 neuropathies. [provided by RefSeq, Jul 2008] (NCBI Entrez Gene Database, 7879)
Link: http://www.ncbi.nlm.nih.gov/gene/7879
Set type: interacting protein
Association: protein-protein associations by co-occurrence of proteins in complexes recovered using IP-MS
Measurement: protein complex by immuno-precipitation followed by mass spectrometry

Genes (2):
MRTFB, CDSN
